Organism: Homo sapiens
Source: miEAA, GO Annotations indirect mature

microRNAs (10):
- hsa-miR-329-3p
- hsa-miR-3614-3p
- hsa-miR-362-3p
- hsa-miR-3941
- hsa-miR-449c-3p
- hsa-miR-466
- hsa-miR-4672
- hsa-miR-484
- hsa-miR-603
- hsa-miR-8485

microRNA set: regulation of neurotransmitter receptor transport, endosome to postsynaptic membrane (GO:0099152)
